Organism: Homo sapiens
Source: Enrichr library DisGeNET
Set type: genes associated with a disease
Resource: https://www.disgenet.org

Genes (75):
CYSLTR2, SFTPB, SFTPC, MAPK8, MT-CO2, TXN, NKX2-1, GNAS, CCR3, MMP1, ABCA3, TXNRD1, PTGS1, IL4, SFTPA1, MT-CO1, DNAH11, CD55, CCL13, ALOX5, COPD, NLRP2, SERPINA1, FAM20C, HLA-G,
IFNA13, PHOX2B, PDE4B, PIK3CD, GSTK1, CD14, ACE, FUT3, HRH4, MBL2, F2RL1, SFTPD, CFTR, LYPD4, RYR2, PTGS2, PDYN, MUC5AC, TNF, MBL3P, FEV, IL10, GABPA, LRRN2, SGSM3,
MUC1, CYSLTR1, PLF, KMT2A, SCGB1A1, TLR3, TRPV4, FCN2, SFTPA2, SLCO6A1, BPI, ADRB2, TSLP, HPGDS, MUC2, IFNA1, VEGFA, GSTP1, TRPV1, LTC4S, IL13, UGT1A1, SARS1, PBRM1, NFE2L2

Gene list: Respiration Disorders
